Transcription factor: ZNF33B (zinc finger protein 33B)
Species: Homo sapiens
Database: ChEA3 tissue library, lung
Content: genes co-expressed with the factor in samples of this tissue

Co-expressed genes (300):
ZNF33A, CARF, RCOR3, N4BP2L2, DGKH, CCDC186, AKAP9, BRWD1, NKTR, DMTF1, PATJ, ZNF737, ABCA5, ZBTB37, UBN2, SECISBP2, WDR11, BAZ2B, NR2C2, DOP1A, TC2N, ANK3, ZNF248, PCM1, PGGT1B,
ZNF678, MBTD1, GCC2, VPS13C, KANSL1L, LNPEP, PLCH1, AUTS2, ZNF721, ZBTB44, KIAA1217, CHD9, SPG11, SETD2, EPC1, DDX17, TIA1, UTRN, RBM26, ATAD2B, BLTP1, RNPC3, UBR2, FBXL4, VPS13A,
PHIP, MDM4, KMT2C, PHF3, ZNF292, NCOA2, PCMTD2, PUM2, HERC2P9, ZC3H11A, LRBA, ASH1L, LCOR, SORBS2, RC3H1, ZMYM2, ALG10B, ANKRD36, SLC4A5, DMXL1, SENP6, CYP4V2, NPHP3, MARF1, FAM13B,
MTR, PPM1A, RALGPS1, ZBED5, GOLGB1, CFLAR, RP11-1023L17.1, ATOSA, CPLANE1, MYO5C, SANBR, SCAF11, GUCY1A1, ZDHHC21, MBNL1, GNAQ, VPS36, SCAI, ZNF704, USP34, ETNK1, ELK4, NPIPB4, SMG1, KIDINS220,
SREK1, AFDN, FAM184A, GOLGA8N, FNBP1L, KDM7A, C2CD5, PURA, SETX, CNTRL, MAGI1, SECISBP2L, PRDM5, SLMAP, MPP7, KLHL24, MAGI3, XRN1, ANKHD1, HEATR5B, ATRX, KAT6B, KRIT1, OCLN, ZNF782,
BPTF, CCDC66, ZC3H6, MBD5, CEP290, DYRK1A, ITSN2, OFD1, ANGEL2, ERCC6, BMS1P1, NR3C2, GAB1, MTMR10, RFX3, BRAF, CEP162, SOS1, USF3, NAPEPLD, ITPR2, USP54, OGA, CCNT2, BTAF1,
ZNF254, EPB41, CHD2, CEP350, TMEM161B, MEF2A, TARBP1, ARFGEF3, YTHDC2, AFTPH, NFIB, LRRC37A4P, SESTD1, REPS2, ZNF280D, KANSL1, AFF1, NHLRC2, PHC3, SERINC5, ATP8A1, SLC15A2, ENOSF1, JMJD1C, ZNF621,
CD46, BICRAL, BRD10, ELF2, LRRC37A2, MAP3K1, MAK, MECOM, SHPRH, TET2, TUT4, ZNF451, DDX6, SPATA6, ARHGEF12, INO80D, SH3YL1, CCDC14, ABLIM1, ATG2B, ZNF518A, LONP2, SCAPER, NBEAL1, RALGAPA2,
ARL17A, HELZ, CFAP44, PARP14, PPP1R9A, ZNF24, COBLL1, DIP2A, MON2, STX17, ITGA9, ATP1A2, DNAJB14, MLLT10, GABPA, CARD8, INSR, RICTOR, RPS6KA3, HERC1, AP000769.1, SMAD2, SYNE1, SETBP1, LRIG2,
WWP1, ZNF514, BKGD, CLASP2, ATF7IP, POGZ, TAS2R30, MAST4, HPS4, RABGAP1L, ZNF224, TMF1, MRTFB, NFAT5, MACF1, SLC40A1, FBXL20, FGD4, MIER1, EPB41L5, THUMPD1, SYNE2, MYCBP2, NEBL, GANC,
ZFYVE16, LATS1, ERAP1, UBE2Q2P2, NIPBL, FRYL, ATM, ZNF91, MED13, NAIP, ZMAT1, DENND11, UNC13B, RPL6P7, CPAMD8, LUC7L, DDX3P1, ZFP3, GSAP, AHSA2P, GPD1L, OGT, TDRD3, CASD1, SFT2D2,
ZNF717, TBL1XR1, PTBP2, GOLGA2P5, ARHGEF38, BIRC6, CCP110, AKAP13, ZNF644, PRSS48, RP11-7G12.1, ZNF780B, PPP1R12B, BDP1, BCLAF1, MARCHF6, SNX13, MALRD1, PPP4R3B, CELF2, USHBP1, ZNF141, CCDC191, SMG1P1, ZKSCAN8
